GeneRIF Biological Term Annotations
Organism: Homo sapiens
Source: Harmonizome
Statements describing functions of genes distilled from biomedical publications

## intraneural
Genes: NF1, SLC2A1

## mir130
Genes: MIR130A, PPARG

## hyperoxaluria
Increased excretion of oxalates in the urine. (Human Phenotype Ontology, HP_0003159)
Genes: AGXT, GRHPR, HOGA1, SLC26A1

## mesc
Genes: FOXM1, LIF, MAPK1, NEWENTRY, STAT3, TNFRSF10B

## p5x108
Genes: C1QTNF7, FAIM2, FTO, ICAM1, MC4R

## phe242
Genes: ATRIP, BRCA1

## pq548x
Genes: ALAS2, BLM

## cx31
Genes: GJB3, GJD3

## p101
Genes: PIK3CG, PIK3R5, PIK3R6, SMG1

## alx
Genes: CD28, FPR2, GPR32, HSH2D, IL2

## muscosa
Genes: PRMT1, XDH

## nephropathic
Genes: CCR5, CTNS, IL10, SQSTM1

## imino
Genes: GAA, SLC36A1, SLC5A4

## neuro
Genes: IL6, IL6R, L1CAM, PMP22

## chemorepulsion
The directed movement of a motile cell or organism towards a lower concentration of a chemical. (Gene Ontology, GO_0050919)
Genes: CXCL8, ITGAV, ITGB3, NEWENTRY, RHOA, ROCK1

## vti1a
vesicle transport through interaction with t-SNAREs 1A.  (NCBI Entrez Gene Database, 143187)
Genes: STX16, STX6, VAMP4, VAMP7, VTI1A

## pxe
Genes: ABCC6, MMP2, NR1H2, XYLT1

## motexafin
Genes: HMOX1, POR, RRM1, TXNRD1

## exertion
Genes: BCAM, ICAM1

## multicystic
Genes: DAG1, HNF1B, MTHFR

## cardioembolism
Genes: CCR5, CRP, PLA2G15

## p5065
Genes: MIR155, NFKB1, RELA

## mirna34a
Genes: MAP2K1, MIR34A

## poc
Genes: CSF1, KLK3

## extrasystoles
Genes: CMA1, KCNE2

## regionalization
The pattern specification process that results in the subdivision of an axis or axes in space to define an area or volume in which specific patterns of cell differentiation will take place or in which cells interpret a specific environment. (Gene Ontology, GO_0003002)
Genes: CLDN2, GATA4

## hepatoportal
Genes: ACE, ELN, PYY

## mrp8
Genes: ABCC11, IL6, S100A8, S100A9, TLR4, TNF

## tolerability
Genes: ADRB2, BMP7, CETP, ERBB2, GPC3, MTOR

## decaprenyl
Genes: PDSS1, PDSS2

